Organism: Caenorhabditis elegans
Source: Gene Ontology annotations
Aspect: biological process
Evidence codes: IEA electronic annotation

Genes annotated directly (1):
- rap-3 (RAP homolog (vertebrate Rap GTPase family)): involved in, IEA

GO term: regulation of positive chemotaxis to cAMP
Any process that modulates the rate, frequency, or extent of directed movement of a motile cell or organism up a concentration gradient of 3',5'-cAMP.
Identifier: GO:0061118
Parent terms: is a regulation of positive chemotaxis
Regulates: regulates chemotaxis to cAMP
